locomotion
Mus musculus, miEAA, miRPathDB GO Biological process mature

microRNAs (2):
- mmu-miR-133b-3p
- mmu-miR-2861
